Organism: Caenorhabditis elegans
Source: Alliance of Genome Resources curated wild-type expression

Genes expressed here (3):
- sdz-12 (Zinc finger protein sdz-12): (Nematoda Life Stage, in situ reporter) PMID:20026024
- lin-26 (Transcription factor lin-26): (Nematoda Life Stage, immunohistochemistry) PMID:9671593
- hlh-2 (Helix-loop-helix protein hlh-2): (Nematoda Life Stage, immunohistochemistry) PMID:15282161

Structure: Z1.pa
post-embryonic cell of pedigree Z1.pa
Identifier: WBbt:0007594
Parent terms: is a post-embryonic cell
